# protein K11-linked deubiquitination

Organism: Candida parapsilosis CDC317
Source: Gene Ontology annotations
Aspect: biological process
Evidence codes: IEA electronic annotation

A protein deubiquitination process in which a K11-linked ubiquitin chain, i.e. a polymer of ubiquitin formed by linkages between lysine residues at position 11 of the ubiquitin monomers, is removed from a protein.

Genes annotated directly (2):
- UBP13 (ubiquitin-specific protease): acts upstream of or within, IEA
- CPAR2_407450 (ubiquitin-specific protease): acts upstream of or within, IEA

Identifier: GO:0035871
Synonyms: protein K11-linked deubiquitinylation; protein K11-linked deubiquitylation
Parent terms: is a protein deubiquitination
